TP53 Regulates Transcription of Genes Involved in G1 Cell Cycle Arrest
Homo sapiens, miEAA, miRPathDB Reactome mature

microRNAs (48):
- hsa-miR-449a
- hsa-let-7f-2-3p
- hsa-miR-663a
- hsa-miR-185-5p
- hsa-miR-148a-3p
- hsa-miR-622
- hsa-miR-106a-5p
- hsa-miR-34c-5p
- hsa-miR-556-3p
- hsa-miR-524-5p
- hsa-miR-195-5p
- hsa-miR-200a-3p
- hsa-miR-34a-5p
- hsa-miR-125a-5p
- hsa-miR-6802-5p
- hsa-miR-223-3p
- hsa-miR-6722-3p
- hsa-miR-15a-5p
- hsa-miR-203a-5p
- hsa-miR-4276
- hsa-miR-1825
- hsa-miR-638
- hsa-miR-22-3p
- hsa-miR-515-3p
- hsa-miR-200b-3p
- hsa-miR-5191
- hsa-miR-4682
- hsa-miR-125b-5p
- hsa-let-7b-5p
- hsa-miR-148b-3p
- hsa-miR-98-5p
- hsa-miR-3196
- hsa-miR-4700-3p
- hsa-miR-15b-5p
- hsa-miR-152-3p
- hsa-miR-1185-1-3p
- hsa-miR-16-5p
- hsa-miR-519e-3p
- hsa-miR-1909-3p
- hsa-miR-3937
- hsa-miR-196a-5p
- hsa-miR-505-5p
- hsa-miR-3616-3p
- hsa-miR-144-5p
- hsa-miR-212-3p
- hsa-miR-503-5p
- hsa-miR-200c-3p
- hsa-miR-6805-5p
